congenital adrenal hyperplasia
Rattus norvegicus, Alliance of Genome Resources disease annotations

A steroid inherited metabolic disorder that is characterized by adrenal insufficiency and variable degrees of hyper or hypo androgyny manifestations resulting from steroidogenic enzyme deficiency.

Identifier: DOID:0050811
Synonyms: adrenal hypoplasia congenita; congenital adrenal hyperplasias
Parent terms: is a physical disorder; is a steroid inherited metabolic disorder; is a Adrenogenital Syndrome; is a adrenal gland disease
Evidence codes: IEA electronic annotation

Associated genes (16):
- Pole (DNA polymerase epsilon, catalytic subunit): implicated via orthology, IEA based on POLE (Hsa)
- Hsd3b2 (hydroxy-delta-5-steroid dehydrogenase, 3 beta- and steroid delta-isomerase 2): implicated via orthology, IEA based on HSD3B2 (Hsa)
- Igfbp3 (insulin-like growth factor binding protein 3): marker via orthology, IEA based on IGFBP3 (Hsa)
- Cyp11b1 (cytochrome P450, family 11, subfamily b, polypeptide 1): implicated via orthology, IEA based on CYP11B1 (Hsa), Cyp11b1 (Mmu), cyp11c1 (Dre)
- Cyp17a1 (cytochrome P450, family 17, subfamily a, polypeptide 1): implicated via orthology, IEA based on CYP17A1 (Hsa)
- Star (steroidogenic acute regulatory protein): implicated via orthology, IEA based on STAR (Hsa); IEA based on STAR (Hsa), Star (Mmu)
- Cyp11a1 (cytochrome P450, family 11, subfamily a, polypeptide 1): implicated via orthology, IEA based on CYP11A1 (Hsa)
- Cyp21a1 (cytochrome P450, family 21, subfamily a, polypeptide 1): implicated via orthology, IEA based on CYP21A2 (Hsa), cyp21a2 (Dre)
- Por (cytochrome p450 oxidoreductase): implicated via orthology, IEA based on POR (Hsa)
- Cyp11b2 (cytochrome P450, family 11, subfamily b, polypeptide 2): implicated via orthology, IEA based on CYP11B1 (Hsa), cyp11c1 (Dre)
- Cyp11b3 (cytochrome P450, family 11, subfamily b, polypeptide 3): implicated via orthology, IEA based on CYP11B1 (Hsa), cyp11c1 (Dre)
- Hsd3b5 (hydroxy-delta-5-steroid dehydrogenase, 3 beta- and steroid delta-isomerase 5): implicated via orthology, IEA based on HSD3B2 (Hsa)
- Hsd3b3 (hydroxy-delta-5-steroid dehydrogenase, 3 beta- and steroid delta-isomerase 3): implicated via orthology, IEA based on HSD3B2 (Hsa)
- Ren (renin): marker via orthology, IEA based on REN (Hsa)
- Hsd3b5-ps1 (hydroxy-delta-5-steroid dehydrogenase, 3 beta- and steroid delta-isomerase 5, pseudogene 1): implicated via orthology, IEA based on HSD3B2 (Hsa)
- Igfals (insulin-like growth factor binding protein, acid labile subunit): marker via orthology, IEA based on IGFALS (Hsa)
